Organism: Homo sapiens
Source: Probes & Drugs

Targets (9):
- BRAF (B-Raf proto-oncogene, serine/threonine kinase): biochemical pActivity 6.0
- GAK (cyclin G associated kinase): inhibitor; biochemical pActivity 7.55
- MAP2K5 (mitogen-activated protein kinase kinase 5): inhibitor; biochemical pActivity 7.9
- MAP3K20 (mitogen-activated protein kinase kinase kinase 20): inhibitor; biochemical pActivity 6.19
- OLIG2 (oligodendrocyte transcription factor 2): inhibitor
- PDGFRB (platelet derived growth factor receptor beta): inhibitor
- SIK2 (salt inducible kinase 2): inhibitor; biochemical pActivity 6.19
- SIK3 (SIK family kinase 3): inhibitor; biochemical pActivity 5.87
- TNNI3K (TNNI3 interacting kinase): inhibitor; biochemical pActivity 7.6; cellular pActivity 7.0

Compound: GSK114
